Organism: Homo sapiens
Source: Probes & Drugs

Targets (11):
- CCNA2 (cyclin A2): biochemical pActivity 6.68
- CCND3 (cyclin D3): biochemical pActivity 5.5
- CCNH (cyclin H): biochemical pActivity 6.14
- CCNT1 (cyclin T1): biochemical pActivity 6.05
- CDK2 (cyclin dependent kinase 2): biochemical pActivity 6.68
- CDK5 (cyclin dependent kinase 5): biochemical pActivity 8.64
- CDK5R1 (cyclin dependent kinase 5 regulatory subunit 1): biochemical pActivity 8.64
- CDK6 (cyclin dependent kinase 6): biochemical pActivity 5.5
- CDK7 (cyclin dependent kinase 7): biochemical pActivity 6.14
- CDK9 (cyclin dependent kinase 9): biochemical pActivity 6.05
- MNAT1 (MNAT1 component of CDK activating kinase): biochemical pActivity 6.14

Compound: GFB-12811
